Set: MP_ABNORMAL_MACROPHAGE_MORPHOLOGY
Species: Mus musculus
Database: MSigDB 2026.2.Mm, Mammalian Phenotype Ontology
Description: any structural anomaly of the large mononuclear phagocytes which differentiate from monocytes, are typically resident in a particular tissue, and capable of phagocytosing a variety of extracellular particulate material, including immune complexes, microorganisms, and dead cells
Exact source: MP:0002446

Members (457):
Fam161a, Htt, Rfx5, Tnfrsf11a, Cd44, Ticam1, Sqstm1, Abcd1, Lep, Lepr, Cd68, Lipa, Grn, Idh2, Itgam, Lrrk1, Dnm2, Runx2, Adrb2, Ccbe1, Lmna, C3ar1, Nkx2-3, Bbln, Drd2,
Hsd17b4, Notch2, Dok3, Sugct, Olah, Gnptab, Il18bp, Riox2, Sod1, Kcna5, Mdga2, Fgfr3, Xylt1, Bcl3, Tardbp, Ppt2, Ccl2, Pld4, Icam1, Farp2, Foxp3, Il36g, Prkag1, Camk4, Rb1,
Csf2, Ptn, Npc1, Dck, Siglec15, Tlr4, Gt(ROSA)26Sor, Pgr, Sh3bp2, Akr1a1, Adgre1, Ptpre, Lmbr1l, Galc, Nod2, Pik3cg, Slc48a1, Flt3l, Parl, Tnfrsf1a, Neu1, Mmd, Il6, Ano5, P2rx7,
Cmklr1, Litaf, Shcbp1, Hspg2, Nfkb2, Irf8, Msx2, Wrn, Plekhm1, Ctsd, Manba, Asl, Rnf213, Gulp1, Slc25a46, Inpp5d, Rho, Sumf1, Abcd2, Hgsnat, Dclre1c, Ptprc, Ercc2, Nfkb1, Ldlr,
Arsa, Cartpt, Irs1, Ccr2, Clec2d, Slc29a3, Lancl2, C5ar1, Ggt1, Idua, Slc33a1, Gab2, Vps35, 1600014C10Rik, Adgrf5, Egr1, Soat1, Myct1, Il20ra, Trib1, Bcs1l, Ccr1, Steap4, Naglu, Oscar,
Sirt7, Ptpn2, Tnf, Tob2, Xdh, Ebi3, Il13, Gpr55, Prox1, Dock2, Adam8, C4b, Atp6v0d2, Slc9a6, Ptger4, Lyz2, Atp6v1h, Pmepa1, Mir122, Stk4, Acbd5, Wwox, Fos, Atp2a2, Ciita,
Mc4r, Gmds, Mitf, Nos2, Tnfsf11, Zfp467, Ppard, Npy2r, Echs1, Lyst, Trpm2, Csf2ra, Cebpb, Zc3h12c, Arhgap15, Ccr5, Mexis, Ankrd11, Gpc3, Pax5, Id1, Hck, Entpd5, Relb, Mtnr1a,
Spp1, Acp2, Clcn7, Gpr101, Rsph9, Fblim1, Ocstamp, C1qtnf7, Rag1, Lilrb4a, Limd1, Rarres2, Epsti1, Ifnar1, Il4, Nlrp1a, Mpz, Pcdh7, Cers6, Ncor2, Tgm2, Igf2, Usp21, Zfp106, Plat,
Abhd12, Lrp5, Pex7, Ccdc92, Sftpd, Cav1, Hr, Ccr6, Pla2g15, Tusc2, Cx3cr1, Ager, Prelp, Atp1a3, Spi1, Traf6, Cd209b, Jdp2, Plp1, C3, Ccn3, Runx1, Dock11, Npr3, Msi2,
Wdr1, Dmp1, Ly6a, Sart1, Hspa12a, Cyp19a1, Lamp3, Selenow, Lsp1, Sostdc1, Mir338, Cnn2, Myd88, Lyn, Il1rl2, Smpd1, Cd81, Fam3a, Nfkbia, Npffr2, Il4ra, Atm, Sparc, Postn, Bhlhe41,
Suco, Pdk4, Rgs10, Cd82, Pth, Nup35, 1700016L21Rik, Clp1, Slc25a17, Ndufs4, Thra, Cxcl14, Slc6a8, Hcst, Ftx, Itgb3, Nos1, Ecsit, Uaca, Glmp, Ank, Ccr4, Esrra, Rab33b, Impg2,
Adipoq, Mepe, Tmem64, Tmem268, Vcp, Sgpl1, Hoxb8, Mefv, Kcnk13, Col10a1, Abcg1, Mdk, Slc4a2, Hmox1, Asah1, Dpp4, Atp7b, Man2b1, Ctsk, Gns, B3gnt6, Il2rg, Cstb, Susd4, Kl,
Golga2, Epg5, Ifnb1, Irak3, Fam3d, Hivep3, Tspan9, Foxo6, Nlrp3, Csf1r, Sgms2, Ctbs, Prph2, Csf1, Ogg1, Ppt1, Rel, Thrb, Slc20a2, Ins2, Il18, Plcg2, Il6st, Bach2, Gba1,
Esr1, Trib2, Itln1, Hjv, Maea, Mfsd8, Aire, Dpp3, Tyrobp, Ptger2, Arsg, Pthlh, Ctsl, Npc2, Ccr7, Nfe2l2, Adar, Cd200, Ikzf1, Tcf7, Tnip1, Ido1, Gulo, Nr3c1, Itgb2,
Trem2, Sctr, Cd59a, Ifngr1, Ibsp, Cftr, Ptpn6, Smpdl3b, Spic, Arpc1b, Ifitm5, C1qtnf4, Prkdc, Birc3, Lcn2, Spink14, Chsy1, Chi3l1, Pcsk1, Mfap2, Was, Tnfrsf1b, Lifr, Cntf, Gpr68,
Apc, Jak3, Cldn18, App, Ighm, Tg, Ngfr, Tcirg1, Ebf1, Nfkbib, Nfe2, Snca, Mfng, Dkk2, Tnfaip3, Tmem178, Tm4sf19, Dcstamp, Gjd4, Stat1, Agtrap, Ercc8, Inpp4b, Mmp9, Rin3,
Kitl, Fam210a, Nxnl1, Gsn, Kmt2e, Cnot3, Zdhhc13, Rnase2a, Psap, Fam76b, Tnfrsf11b, Thbs4, Sfrp4, Scarb2, Rassf2, Rag2, Hoxa5, Iapp, Qprt, Cd47, Snx10, Lrrk2, Lgals3, Cp, Ptgs2,
Gata1, Notch3, Fosl2, Plekho2, Gjc2, Scyl1, Mir592, Ms4a7, Il17rb, Cyp27b1, Mapkapk2, Hfe, Nwd1, Sbno2, Syk, Trpv5, Tnfsf14, Ifih1, Pstpip2, Klf15, Cemip, Cd40lg, Rad50, Lacc1, Ociad1,
Mapt, Mmp2, Tspan2, Lif, Msmp, Il34, Ercc6
